# PLEKHA4

Organism: Homo sapiens
Source: Enrichr library Enrichr Submissions TF-Gene Coocurrence
Set type: genes that most often occur with a transcription factor in gene lists submitted by users
Resource: http://amp.pharm.mssm.edu/Enrichr

Genes (299):
ABCA1, ACTA2, ADAMTS1, ADM, AEBP1, AGRN, AHNAK, AKAP12, ALDH1A3, ANGPTL4, ANXA1, APOE, APOL6, ATF3, AURKB, AXL, B2M, BATF2, BCL3, BHLHE40, BIRC3, BST2, C1R, C1S, C3,
CASP1, CASP4, CAV1, CAVIN1, CCDC80, CCL2, CCL5, CCN1, CCN2, CCND1, CD44, CD68, CD74, CDKN1A, CEBPB, CEBPD, CELSR1, CFB, CFH, CLU, CMPK2, COL12A1, COL14A1, COL16A1, COL18A1,
COL1A1, COL3A1, COL4A1, COL4A2, COL5A1, COL5A2, COL6A1, COL6A2, COL6A3, CRYAB, CSF1, CSPG4, CSRNP1, CSTB, CTSC, CTSS, CXCL1, CXCL10, CXCL2, CXCL8, CYP1B1, DDIT4, DDR2, DDX60, DHRS3,
DHX58, DLC1, DNPEP, DPP4, DPYSL2, DTX3L, DUSP5, DUSP6, EFNA2, EGR1, EGR2, EMP1, EMP3, EPSTI1, ERRFI1, FADS1, FANCA, FAP, FBLN2, FGFR1, FLNC, FN1, FOS, FOSL1, FOSL2,
FST, FSTL1, GADD45B, GBP1, GBP2, GBP3, GBP4, GDF15, GEM, GMPR, GPNMB, GSN, HELZ2, HERC6, HLA-B, HMOX1, HOOK1, HOOK2, HSD17B14, HSPB1, ICAM1, ID1, ID3, IER3, IFI16,
IFI27, IFI35, IFI44, IFI44L, IFI6, IFIH1, IFIT1, IFIT2, IFIT3, IFITM1, IFITM2, IFITM3, IGFBP3, IGFBP4, IGFBP5, IGFBP6, IL15RA, IL1R1, IL6, INHBA, IRF1, IRF7, IRF9, ISG15, ISG20,
ITGA5, ITM2C, JUN, JUNB, KLF4, LAMB1, LGALS1, LGALS3, LGALS3BP, LGALS9, LIF, LITAF, LMNA, LOX, LOXL2, LRIG1, LY6E, MAP3K8, MDK, MGP, MRC2, MT2A, MVP, MX1, MX2,
MXRA8, MYOF, NCOA3, NDRG1, NES, NEXN, NFKBIA, NGFR, NIBAN1, NLRC5, NMI, NNMT, NPPC, NT5E, NUPR1, OAS1, OAS2, OAS3, OASL, OLFML3, PARP10, PARP12, PARP14, PARP9, PCOLCE,
PDGFRB, PDLIM4, PDLIM7, PFKFB3, PHGDH, PHLDA1, PHLDB1, PLAT, PLAU, PLAUR, PLPP3, PLSCR1, PLTP, PMAIP1, PMEPA1, PML, POLR1G, PPP1R15A, PRG2, PRNP, PROCR, PROS1, PSMB8, PSMB9, PTGES,
PTGS2, PTP4A3, PXDN, RAB3IL1, RELB, RIGI, RNF213, RSAD2, RTP4, S100A10, S100A11, S100A4, S100A6, SAMD9L, SAT1, SDC4, SERPINB8, SERPINE1, SERPINE2, SERPINF1, SERPING1, SERPINH1, SFRP1, SGK1, SLC15A3,
SLFN5, SMIM29, SOCS1, SOCS2, SOCS3, SP100, SP110, SPARC, SPHK1, SPP1, SPRY4, STAT1, STAT2, STAT5A, SULF1, SYNPO, TAGLN, TAP1, TAP2, TENT5A, TGFBI, TGM2, THBS1, THBS2, TIMP1,
TIMP3, TINAGL1, TLR3, TNC, TNFAIP2, TNFAIP3, TNFRSF12A, TNFSF10, TNS1, TRIM21, TXNIP, UBA7, UBE2L6, UPP1, USP18, VCAM1, VCAN, VIM, VSIG2, WARS1, XAF1, ZCCHC24, ZFP36, ZFP36L1
